# lipase inhibitor activity

Organism: Bos taurus
Source: Gene Ontology annotations
Aspect: molecular function
Evidence codes: IBA biological aspect of ancestor; IEA electronic annotation

Binds to and stops, prevents or reduces the activity of a lipase, an enzyme that catalyzes of the hydrolysis of a lipid.

Genes annotated directly (3):
- ANGPTL4 (angiopoietin like 4): enables, IBA; IEA
- APOA2 (apolipoprotein A2): enables, IEA
- APOC3 (apolipoprotein C3): enables, IBA

Further genes annotated to more specific terms (5):
- ANGPTL3 (angiopoietin like 3)
- ANXA1 (annexin A1)
- ANXA3 (annexin A3)
- ANXA2 (annexin A2)
- PINLYP (phospholipase A2 inhibitor and LY6/PLAUR domain containing)

Identifier: GO:0055102
Parent terms: is a enzyme inhibitor activity
Child terms with annotated genes: phospholipase inhibitor activity (5)
